S81 non-peptidase homologs (S81-NPH)
Drosophila melanogaster, FlyBase gene groups

Identifier: FBgg0001507
Parent terms: subgroup of Serine-type non-peptidase homologs (S-NPH); subgroup of Peptidase family s81 (S81)

Members (3):
- CG6429 (uncharacterized protein)
- CG6421 (uncharacterized protein)
- CG6426 (uncharacterized protein)
